gga-miR-6608-3p
Gallus gallus, miRDB v6.0

Method: targets predicted by MirTarget, scored from 50 to 100; a score above 80 is most likely real

Predicted targets, score 80 to 90 (93):
AAGAB, ABCC4, ACADS, ACER3, AKAIN1, ALG12, AR, ARC, ARHGAP33, ARHGEF18, ASB10, ATG14, ATRN, BACE1, BCAS3, BTBD6, C6orf120, CADM1, CHD7, CLSPN, COA5, COL19A1, COQ7, CSMD3, DDHD1,
DENND4A, DMRT3, DNM1, DPT, EHHADH, EIF5A2, ELK4, EOGT, FAM179B, FAM26E, FBN2, FNBP1L, FOXO6, FSTL5, GAB2, HERPUD2, HOMER1, IGSF11, IL18, KIF1B, LRTM2, MAGT1, MAP4K4, MBP, MGAT2,
MIEF1, MINA, MYCBP2, NANS, NCOA5, NEK6, NELFB, NR2C2, NUDC, P2RY14, PAX5, PDE3B, PGPEP1, PJA2, PLEKHF2, POLDIP2, POP5, PPM1E, PRPF4B, PURG, RAB3B, RNF152, ROCK1, RTCA, SLAIN1,
SMG7, SMYD3, SPAG6, SPON1, SRP14, SSR2, TESK2, THEMIS, TMTC4, TRAF3IP3, UBE2L3, UBE4B, USP31, VCPIP1, WAPL, ZC3H3, ZFYVE1, ZNF767

Predicted targets, score 90 to 100 (44):
TMEM98, KCTD9, HTATSF1, ISCU, ELAVL2, PPM1L, GRIA2, NEK9, PTPRS, KRT40, DENND6A, MXI1, PDS5B, RFX7, WDR47, PNRC2, RTN4, TTBK2, SYNCRIP, CDC27, SYNM, VPS26B, KCNA6, RUNDC3B, LEPROT,
DPP6, ATG4B, RNF169, AvBD5, OLFM3, OPHN1, NEIL3, B3GAT1, RIMKLB, YWHAH, FNBP1, NFATC3, MYRIP, GPC1, MFSD6, TBC1D24, DCUN1D3, LOC100857659, DDX5

Transcript models since retired from RefSeq, score 80 or more (67):
XM_015289358, XM_015291223, XM_419593, XM_015292729, XM_015277805, XM_015284621, XM_015281059, XM_015295121, XM_015299376, XM_015297927, XM_015296705, XM_015277800, XM_015292730, XM_015290534, XM_015294777, XM_015294744, XM_015291028, XM_015286879, XM_015284620, XM_015280736, XM_015277234, XM_015296708, XM_015284806, XM_015297928, XM_015289356,
XM_015285443, XM_015300027, XM_015299519, XM_015293130, XM_417383, XM_015296703, XM_015296712, XM_015284547, XM_015288651, XM_004947068, XM_015284622, XM_004947062, XM_015297926, XM_015299329, XM_015299375, XM_015279732, XM_015297923, XM_015284623, XM_015294823, XM_015275975, XM_015292784, XM_015282080, XM_004947063, XM_004947065, XM_004947064,
XM_004940450, XM_015284376, XM_003642990, XM_015275777, XM_015298898, XM_015274100, XM_015297698, XM_015284174, XM_015296702, XM_015299628, XM_015292248, XM_015294745, XM_004947066, XM_004937941, XM_015298224, XM_001235392, XM_004935725
